Organism: Candida albicans SC5314
Source: Gene Ontology annotations
Aspect: biological process
Evidence codes: IBA biological aspect of ancestor; IEA electronic annotation

Genes annotated directly (1):
- CAALFM_C203800CA (uncharacterized protein): acts upstream of or within, IEA

Genes annotated directly: involved in, IBA (21):
- CAALFM_C500080CA (coatomer subunit epsilon)
- CAALFM_C108730WA (Golgi transport complex subunit)
- CAALFM_C205850CA (Golgi transport complex subunit)
- SEC27 (coatomer subunit beta')
- SEC26 (coatomer subunit beta)
- SEC18 (AAA family ATPase)
- GEA2 (Arf family guanine nucleotide exchange factor)
- SFT1 (Sft1p)
- AGE2 (Age2p)
- SEC34 (Golgi transport complex subunit)
- CAALFM_C301720CA (coatomer subunit alpha)
- CAALFM_CR03600CA (coatomer subunit zeta)
- SEC7 (Arf family guanine nucleotide exchange factor)
- CAALFM_CR06520CA (Rab family GTPase)
- CAALFM_C105320CA (uncharacterized protein)
- CAALFM_C206620WA (Golgi transport complex subunit)
- VTI1 (v-SNARE protein)
- SEC21 (coatomer subunit gamma)
- CAALFM_C405790WA (transport protein particle complex II subunit)
- CAALFM_C202870WA (TRAPP complex core subunit)
- YPT53 (Rab family GTPase)

Further genes annotated to more specific terms (1):
CAALFM_C701740CA

GO term: intra-Golgi vesicle-mediated transport
The directed movement of substances within the Golgi, mediated by small transport vesicles. These either fuse with the cis-Golgi or with each other to form the membrane stacks known as the cis-Golgi reticulum (network).
Identifier: GO:0006891
Synonyms: intra-Golgi transport
Parent terms: is a Golgi vesicle transport
Child terms with annotated genes: inter-Golgi cisterna vesicle-mediated transport (1)
